GO term: structural molecule activity conferring elasticity
Species: Rattus norvegicus
Database: Gene Ontology annotations
Description: The action of a molecule that contributes to the structural integrity of a complex or assembly within or outside a cell, providing elasticity and recoiling.
Identifier: GO:0097493
Parent terms: is a structural molecule activity
Child terms with annotated genes: extracellular matrix constituent conferring elasticity (2)
Aspect: molecular function
Evidence codes: ISO sequence orthology

Genes annotated directly (2):
- Ahnak (AHNAK nucleoprotein): enables, ISO
- Ttn (titin): enables, ISO

Further genes annotated to more specific terms (2):
Eln, Emilin1
